Organism: Homo sapiens
Source: Harmonizome dataset Roadmap Epigenomics Histone Modification Site Profiles
Set type: histone modification site profile
Association: gene-histone modification site profile associations by modification of histone near gene in cell or tissue
Measurement: histone DNA-binding by ChIP-seq

Genes (2741):
AACS, AARSD1, AASDH, AASS, ABAT, ABCC4, ABCC5, ABCD2, ABCG1, ABCG2, ABCG4, ABHD1, ABHD14A, ABHD14A-ACY1, ABHD14B, ABHD5, ABHD6, ABLIM2, ABLIM3, ABRAXAS1, ABTB2, ACADM, ACADS, ACADVL, ACAP3,
ACCS, ACER2, ACER3, ACHE, ACKR3, ACO1, ACOT4, ACOT9, ACOXL, ACP2, ACP7, ACRBP, ACSM3, ACTMAP, ACTR10, ACTR5, ACVR2B, ACYP2, ADAM23, ADAM8, ADAMTS6, ADAMTS7, ADAMTS8, ADAMTSL5, ADAP2,
ADAR, ADCK1, ADCK2, ADCK5, ADCY5, ADCY6, ADIRF, ADPRH, AEBP1, AFG1L, AFMID, AGAP2, AGBL2, AGBL3, AIFM2, AIG1, AIRIM, AK5, AK7, AK8, AKAP5, AKAP7, ALDH1L2, ALDH4A1, ALDH9A1,
ALDOA, ALG10, ALG14, ALG5, ALG8, ALKBH4, ALKBH6, ALKBH7, ALS2, AMACR, AMDHD1, AMIGO1, AMOT, AMPD3, ANAPC1, ANAPC15, ANAPC2, ANK1, ANKDD1A, ANKEF1, ANKFY1, ANKLE1, ANKMY1, ANKRA2, ANKRD26,
ANKRD29, ANKRD31, ANKRD35, ANKRD40, ANKRD53, ANKRD6, ANKRD63, ANKS3, ANKS6, ANKZF1, ANP32B, ANP32E, ANTKMT, ANXA1, ANXA2R, ANXA4, AOPEP, AOX1, AP1S1, AP1S3, AP3B2, APBA1, APBB1, APC2, APEX1,
APEX2, APIP, APMAP, APOBEC3B, AQP11, AREL1, ARFIP2, ARG2, ARHGAP22, ARHGAP23, ARHGAP33, ARHGEF11, ARHGEF16, ARHGEF37, ARHGEF40, ARHGEF6, ARID5A, ARIH2, ARL11, ARL3, ARL6, ARMC10, ARMC9, ARMH4, ARRDC4,
ARSA, ART5, ARTN, AS3MT, ASAH1, ASAH2B, ASAP3, ASB13, ASB8, ASCL1, ASH2L, ASL, ASNSD1, ASPH, ASRGL1, ATF6B, ATG10, ATG16L2, ATG2B, ATG4C, ATG9A, ATP10D, ATP1A1-AS1, ATP1B2, ATP2C1,
ATP5F1C, ATP5MG, ATP6V0A1, ATP6V0D1, ATP6V1C2, ATP8A2, ATRIP, ATXN2, ATXN7L2, AUNIP, AUP1, AUTS2, AVEN, AVPI1, B3GAT1, B3GNT4, B4GALNT1, B4GALT6, B9D1, BACE1, BAX, BAZ1A, BBLN, BBOF1, BBS1,
BBS12, BBS2, BBS4, BBS5, BBS7, BBX, BCAR3, BCAS3, BCCIP, BCDIN3D, BCL11A, BCL2L10, BCL2L11, BCL2L12, BCL6B, BCO2, BET1, BIRC5, BLM, BLTP1, BLTP2, BLTP3B, BLVRA, BLVRB, BMAL2,
BMERB1, BMP1, BMP6, BMP8B, BMPER, BMS1, BNIP1, BOK, BOK-AS1, BORA, BPNT1, BRCA1, BRD8, BRF2, BRME1, BRMS1L, BSG, BSN, BSN-DT, BST2, BTBD8, BTF3L4, BTLA, BTN2A3P, BTN3A2,
BTN3A3, BUB1B, C10orf95, C11orf96, C12orf56, C15orf62, C16orf46, C16orf95, C19orf44, C19orf47, C1orf220, C1orf53, C1orf74, C1QL3, C1QTNF1, C1R, C1RL-AS1, C20orf96, C2CD3, C2CD4B, C2orf15, C2orf42, C2orf76, C3AR1, C3orf62,
C3orf70, C3orf80, C4orf36, C5orf34, C5orf52, C5orf63, C6orf132, C6orf52, C7orf25, C7orf57, C9orf43, CA12, CA13, CA2, CABIN1, CABLES1, CABP1, CABYR, CACFD1, CACNA1C, CACUL1, CADM1, CADM4, CALCB, CALM1,
CALR3, CALY, CAMK1, CAMKK1, CAMKV, CAMTA2, CAPN1, CAPZA2, CARMIL1, CARMIL3, CAT, CATSPERE, CAVIN1, CAVIN3, CBX2, CC2D1A, CC2D2A, CCDC110, CCDC112, CCDC121, CCDC124, CCDC13, CCDC136, CCDC137, CCDC144BP,
CCDC146, CCDC150, CCDC163, CCDC171, CCDC175, CCDC181, CCDC184, CCDC24, CCDC34, CCDC39, CCDC43, CCDC62, CCDC7, CCDC83, CCKBR, CCL5, CCNA2, CCNB2, CCNF, CCNL1, CCNP, CCR4, CCT2, CCT6B, CD109,
CD2, CD200R1, CD226, CD302, CD320, CD33, CD58, CD72, CD80, CD8A, CD9, CD99P1, CDAN1, CDC14B, CDC20, CDC25C, CDC42EP2, CDC42EP3, CDC50B, CDC5L, CDCA5, CDH24, CDHR1, CDK1, CDK2AP1,
CDK2AP2, CDK4, CDKAL1, CDKL2, CDKN2A, CDKN2B, CDKN2B-AS1, CDT1, CEBPZ, CECR3, CELSR3, CENPH, CENPS, CENPS-CORT, CENPU, CEP126, CEP131, CEP152, CEP162, CEP295, CEP41, CEP68, CEP89, CEP97, CERCAM,
CES2, CETN3, CFAP20DC, CFAP210, CFAP251, CFAP263, CFAP276, CFAP43, CFAP52, CFAP57, CFAP58, CFAP68, CFAP69, CFAP92, CFLAR-AS1, CFP, CH25H, CHAC1, CHAD, CHAF1A, CHAMP1, CHCHD5, CHCHD6, CHD9, CHFR,
CHGB, CHI3L2, CHM, CHMP4A, CHMP4C, CHPF2, CHRNA5, CHRNE, CHSY3, CHTOP, CHURC1, CHURC1-FNTB, CIAO2B, CIAO3, CIAPIN1, CIBAR1, CIBAR1-DT, CIDEB, CIITA, CIMIP6, CISD2, CISD3, CIT, CIZ1, CKAP5,
CLBA1, CLCF1, CLCN7, CLDN12, CLEC12A, CLEC2B, CLEC7A, CLIP2, CLMN, CLPB, CLTCL1, CLYBL, CMSS1, CMTM2, CMTM4, CNIH3, CNKSR3, CNN3, CNP, CNPPD1, CNPY4, CNRIP1, COA3, COA7, COCH,
COG8, COL6A1, COLGALT1, COMMD10, COMMD4, COMMD8, COPB1, COPG2, COPRS, COPS3, COPS5, COPS7A, COQ3, COQ5, COQ6, COQ7, COQ9, CORIN, COX14, COX5B, COXFA4, COXFA4L3, CPAP, CPED1, CPLANE2,
CPNE7, CPOX, CPPED1, CPT1C, CPXM1, CRABP2, CRACR2A, CREG2, CRIP3, CRISPLD2, CRLF2, CRMA, CROT, CRY2, CRYGN, CSDE1, CSF2RA, CSF2RB, CSGALNACT1, CSKMT, CSNK1G3, CSRNP1, CSRP2, CSTF2, CSTPP1,
CTF1, CTH, CTNNA1, CTNNBL1, CTSF, CTSO, CTSV, CTTN, CUEDC1, CUL2, CUL5, CWC25, CXADR, CXorf38, CYB561, CYB561A3, CYB5R1, CYFIP1, CYP1A1, CYP1B1, CYP24A1, CYP27A1, CYP2U1, CYP39A1, CYP46A1,
CYP4F22, CYP4V2, CYSTM1, CYTH3, CZIB, DAB2, DACT3, DALRD3, DAPK3, DAZAP2, DBI, DBNDD2, DBT, DCBLD1, DCTN4, DCTN5, DCTPP1, DDIT4L, DDN, DDX24, DEMA1, DENND2C, DEPDC1B, DEPTOR, DERA,
DGAT2, DGKH, DGKI, DHCR24, DHDH, DHODH, DHPS, DHRS12, DHRS7B, DHX35, DHX38, DHX40, DHX57, DIABLO, DIAPH3, DIS3L2, DISP1, DISP2, DISP3, DKK2, DLAT, DLEC1, DLG1, DLK2, DLL3,
DLL4, DLX3, DLX4, DMAC2L, DMAP1, DMRTA2, DMXL2, DNA2, DNAAF11, DNAAF4-CCPG1, DNAAF8, DNAH10, DNAH6, DNAH8, DNAI7, DNAJB2, DNAJB4, DNAJC16, DNAJC25, DNAJC25-GNG10, DNAJC28, DNAL1, DNAL4, DNER, DNM3,
DNMBP, DNMT3B, DOCK3, DOCK4, DOCK6, DOCK8, DOK1, DOK4, DORIP1, DPF1, DPF3, DPH2, DPM1, DPP3, DPP7, DPY19L2P2, DPY19L4, DPY30, DPYSL5, DRC4, DRC5, DRC8, DSCC1, DSEL, DSN1,
DTD2, DTNBP1, DTWD2, DTX1, DTX3, DTX4, DTYMK, DUOXA2, DUS1L, DUSP12, DUSP2, DUSP23, DUSP3, DUSP6, DUT, DYNC2H1, DYNC2I2, DYNLRB2, DYNLT5, DYRK1B, DYRK3, DYSF, DZANK1, DZIP1L, E2F3,
EAF2, EBF2, EBI3, ECHDC3, ECPAS, EEF1AKMT2, EEF1AKMT3, EEF1B2, EEF1G, EFCAB10, EFCAB13, EFCAB6, EFCAB7, EFHC1, EFHD1, EFNA4, EFNB2, EFNB3, EIF2B1, EIF2B3, EIF4E1B, EIF4E2, ELAPOR1, ELF1, ELL3,
ELMOD1, ELOF1, ELOVL3, EMC3, EMC4, EML2, EML5, EMP1, EMX1, EMX2OS, ENDOV, ENGASE, ENHO, ENOX1, ENOX2, ENPP1, ENPP4, ENPP5, ENSA, ENTPD5, ENTPD6, ENTPD7, ENTR1, ENY2, EOMES,
EP400P1, EPB41L4A, EPB41L5, EPCAM, EPHA1, EPHA2, EPHB1, EPHB3, EPHB4, EPOP, EPS15L1, EPS8, ERAL1, ERAP1, ERBB3, ERC1, ERCC4, ERGIC3, ERICH6, ERMAP, ERMN, ERP29, ERRFI1, ESAM, ESPL1,
ESPN, ESR1, ESRP1, ESYT3, ETFB, ETNPPL, ETS2, ETV4, ETV5, ETV7, EVA1B, EXD2, EXOC1, EXOSC1, EXOSC5, EXPH5, EXT2, F11R, F2R, F2RL1, FADS2, FADS3, FAF2, FAHD2A, FAIM,
FAIM2, FAM111A, FAM124B, FAM135A, FAM149A, FAM151B, FAM161A, FAM161B, FAM162A, FAM167A, FAM171B, FAM177A1, FAM184B, FAM201A, FAM216A, FAM218A, FAM3A, FAM3C, FAM50B, FAM53C, FAM76A, FAM81A, FAM86C2P, FAN1, FANCB,
FANCC, FANCG, FAS-AS1, FASTKD1, FBF1, FBLN5, FBXL18, FBXL19, FBXL6, FBXL9P, FBXO10, FBXO2, FBXO21, FBXO47, FBXO9, FCF1, FCSK, FDX2, FDXACB1, FDXR, FERMT3, FGD2, FGFR4, FGL2, FHIP2B,
FHIT, FIBCD1, FIGNL1, FKBP11, FKBP15, FKBP9, FKTN, FLCN, FLJ21408, FLJ22184, FLJ30679, FMNL2, FMO5, FN1, FN3K, FNDC11, FNDC4, FOS, FOXJ3, FOXQ1, FOXRED2, FPGT, FPGT-TNNI3K, FRAS1, FRMD5,
FSBP, FSD1, FSD1L, FUBP3, FUT8, FXYD2, FXYD7, FZD2, FZD3, FZD4, FZD7, G3BP2, GAA, GAB2, GAD1, GADD45G, GALNT3, GANC, GAR1, GAREM2, GAS2L1, GAS2L3, GASK1A, GATA4, GATAD1,
GATB, GBE1, GBP3, GBX1, GCAT, GCLC, GDAP1, GEM, GEMIN6, GFER, GFOD3P, GFPT2, GFRA2, GGA3, GGH, GHDC, GHSR, GINS4, GIPC2, GIT1, GJA3, GJB2, GLB1L2, GLIPR1L1, GLIPR1L2,
GLOD4, GLS2, GMIP, GMPPA, GMPPB, GNAZ, GNB4, GNG4, GNG5, GNG7, GNMT, GOLIM4, GORASP2, GPALPP1, GPAT3, GPATCH4, GPER1, GPHN, GPKOW, GPN1, GPR107, GPR153, GPR162, GPR3, GPR37,
GPR63, GPR84, GPRASP3, GPRC5B, GPT2, GRAP2, GRHPR, GRIN2D, GRK2, GRM8, GRN, GRWD1, GSN, GSPT2, GSR, GSS, GSTA4, GSTM2, GSTM3, GSTM4, GSTT1, GTF2A1, GTF2F2, GTF2H3, GTPBP10,
GTSE1, GTSE1-DT, GXYLT2, H1-4, H2AC21, H2BC10, H2BC11, H2BC9, H3C11, H4C3, H4C9, HAAO, HABP4, HACE1, HAP1, HAR1B, HAS3, HAUS4, HAVCR2, HBM, HBQ1, HCG25, HCG4, HCK, HCN3,
HCRTR1, HDAC3, HDGF, HDHD2, HEATR5A, HECTD3, HEMK2, HERC3, HERC4, HERC6, HES4, HEXA, HEXA-AS1, HEXD, HEY2, HHLA2, HIGD2B, HILPDA, HINT1, HIRIP3, HK3, HLA-L, HLF, HLX, HMBOX1,
HMCN1, HMGCL, HMGXB3, HNRNPA1L2, HNRNPUL1, HOMER1, HOXA11-AS, HOXA9, HOXC12, HOXD1, HPF1, HS1BP3, HS3ST1, HS3ST3A1, HSBP1L1, HSCB, HSD11B1, HSD17B14, HSD17B4, HSD3B7, HSPA12A, HSPA2, HSPA4L, HSPBP1, HTR2B,
HTR6, HTR7, HVCN1, HYAL3, HYKK, IAH1, ICA1L, ICAM3, ID2, IDH3B, IDS, IER2, IFI27L2, IFI44L, IFIT1, IFITM2, IFNLR1, IFRD1, IFRD2, IFT22, IFT54, IFT56, IFT81, IFT88, IGF2BP1,
IGF2R, IGSF3, IGSF9, IHH, IK, IKZF3, IL11RA, IL13RA1, IL15, IL17D, IL18BP, IL18RAP, IL3RA, IL7, ILDR2, IMMP1L, IMMT, IMPA1, IMPACT, INA, ING4, INKA1, INO80E, INPP4B, INPP5D,
INPP5E, INSIG2, INTS1, INTS15, INTS4, IPO13, IPO8, IQCB1, IQCN, IQGAP3, IQSEC1, IQUB, IRAK1BP1, IRAK2, IRF6, IRGM, ITGA2, ITGAX, ITGB3, ITGB3BP, ITGB4, ITGB8, ITIH5, ITM2A, ITPRID2,
ITSN2, JAK3, JAM2, JHY, JMJD4, JPH1, JPT2, KANK2, KAT2A, KAT5, KCNA1, KCND1, KCNG3, KCNH3, KCNH4, KCNIP2, KCNJ11, KCNK13, KCNMB4, KCNN3, KCNQ5, KCNS3, KCTD10, KCTD15, KCTD5,
KDF1, KDM5C, KDM6B, KEAP1, KIAA0930, KIAA1143, KIF13B, KIF15, KIF18B, KIF19, KIF20A, KIF23, KIF24, KIF26B, KIF5A, KIF6, KIN, KIRREL2, KIT, KITLG, KIZ, KLC2, KLC3, KLF14, KLF9,
KLHDC9, KLHL12, KLHL23, KLHL26, KLHL32, KLHL8, KLRB1, KLRG2, KMO, KMT5A, KPNA1, KPTN, KRABD3, KREMEN1, KRTAP12-3, KRTAP16-1, KRTAP5-1, L2HGDH, LACTB, LAMA3, LAMA5, LARP4, LARS2, LATS1, LCA5,
LDAF1, LDLR, LENG9, LETMD1, LGALS1, LGALS17A, LGALS9C, LGI3, LGR4, LGR5, LHFPL1, LHFPL6, LHPP, LIMA1, LIMK1, LIMS1, LIN28A, LIN7B, LIN9, LINC00092, LINC00173, LINC00336, LINC00426, LINC00467, LINC00471,
LINC00574, LINC01816, LINC01963, LINC02913, LINC03042, LIPT1, LMNB1, LMO1, LMOD1, LMTK2, LMTK3, LNPK, LOC100129361, LOC100131496, LOC100133091, LOC100268168, LOC100270746, LOC100288974, LOC100294362, LOC100505478, LOC100505622, LOC100505658, LOC100505715, LOC100506023, LOC100506368,
LOC100506388, LOC100506469, LOC100507250, LOC100507557, LOC100507600, LOC148709, LOC151174, LOC155060, LOC283335, LOC284023, LOC284798, LOC285626, LOC286059, LOC339529, LOC339803, LOC440461, LOC440700, LOC554206, LOC63930, LOC643387, LOC652276, LOC653160, LOC728084, LOC728392, LOC728613,
LOC728743, LOC729609, LOC730101, LOXL2, LPAR5, LPP, LRAT, LRG1, LRGUK, LRIF1, LRP1, LRP11, LRP4, LRP6, LRRC1, LRRC2, LRRC23, LRRC25, LRRC28, LRRC3, LRRC34, LRRC46, LRRC49, LRRC56, LRRC70,
LRRCC1, LRRIQ3, LRWD1, LTB4R, LYRM9, LYSMD1, LYSMD2, LZTFL1, LZTR1, MACROH2A2, MAD2L1, MAGI1, MAGI3, MAGOHB, MAK, MALAT1, MAN2A2, MAN2B2, MAN2C1, MANBA, MANBAL, MANEAL, MANSC1, MAP1LC3B2, MAP2K4,
MAP3K13, MAP4K2, MAP6, MAP6D1, MAP7, MAPK11, MAPK6, MAPK8IP3, MARCHF2, MARCHF3, MARCHF4, MARCHF8, MARCKS, MARCKSL1, MARK1, MARVELD2, MAST2, MATN3, MBD2, MBLAC1, MBNL3, MBOAT2, MCEE, MCEMP1, MCF2L,
MCM10, MCM2, MCM8, MCMDC2, MCRIP1, MCRIP2, MCTP1, MCUR1, MDC1, MEAK7, MED1, MED11, MED12L, MED6, MED8, MEF2A, MEF2B, MELK, MELTF, MERTK, MESP1, MEST, METAP1D, METAP2, METRN,
METTL1, METTL27, METTL2B, MEX3B, MFSD2A, MFSD2B, MGAT5B, MGC16275, MGMT, MICAL3, MICU2, MIF4GD, MINDY4, MINPP1, MIPEP, MIR1227, MIR1282, MIR1470, MIR152, MIR15B, MIR17, MIR18A, MIR191, MIR1915, MIR2276,
MIR2682, MIR3143, MIR3148, MIR3150A, MIR3150B, MIR3178, MIR3199-1, MIR31HG, MIR34B, MIR34C, MIR3651, MIR3655, MIR365A, MIR3663, MIR3913-1, MIR3913-2, MIR4298, MIR4470, MIR4493, MIR4519, MIR4646, MIR4674, MIR4678, MIR4707, MIR4710,
MIR4715, MIR4734, MIR4783, MIR4787, MIR550B1, MIR564, MIR589, MIR596, MIR600, MIR615, MIR647, MIR9-1, MIR9-2, MIXL1, MKNK1, MKRN1, MKS1, MLC1, MLF1, MLF2, MMAB, MMP15, MMP25, MMRN1, MND1,
MNS1, MNX1, MOB4, MOCOS, MOCS3, MORC2-AS1, MORN2, MOSPD2, MPDU1, MPHOSPH10, MPP3, MPST, MRAS, MRM1, MRM2, MRM3, MRPL1, MRPL11, MRPL12, MRPL15, MRPL20, MRPL28, MRPL3, MRPL34, MRPL46,
MRPL55, MRPS11, MRPS12, MRPS14, MRPS16, MRPS21, MRPS24, MRPS27, MRPS5, MSS51, MSTO2P, MT1A, MT1F, MT1JP, MT1L, MT1X, MT3, MTA1, MTFR2, MTHFD1, MTHFD2, MTIF2, MTOR, MTRF1, MTURN,
MTX1, MTX3, MVB12A, MVK, MX1, MYCL, MYCNOS, MYEF2, MYH10, MYH7B, MYLK, MYO15B, MYO18A, MYO1B, MYO1C, MYO1D, MYO1E, MYO5C, MYO6, MYOF, MYOM2, MZF1, MZT1, N4BP2, NAA50,
NAA80, NADK, NAGK, NAGPA, NAPRT, NAT10, NAT14, NAXE, NBEAL1, NBEAL2, NBPF15, NBR2, NCAPD2, NCAPD3, NCAPH, NCBP2, NCKAP5L, NCOA7, NDC80, NDEL1, NDNF, NDUFA2, NDUFA3, NDUFA8, NDUFA9,
NDUFB4, NDUFB5, NDUFB6, NDUFB7, NDUFS1, NDUFS8, NECAP1, NECTIN2, NEIL2, NEK10, NET1, NEU1, NEURL1, NEURL1B, NEURL3, NEURL4, NEUROG2, NEUROG3, NEXN, NFATC2, NFATC4, NFE2, NFKBIZ, NHLRC1, NIBAN2,
NIBAN3, NICN1, NICOL1, NID2, NIM1K, NIPAL1, NIPSNAP2, NIPSNAP3B, NKX2-2, NKX3-1, NLRX1, NMB, NME1, NME1-NME2, NMNAT1, NMUR1, NNT, NOD2, NOL4L, NOP9, NOS1AP, NPHP1, NPL, NPM2, NPPC,
NPR3, NQO1, NR1H3, NRG2, NRGN, NRIP3, NRN1, NRP1, NSMCE1, NSUN4, NSUN7, NT5C3B, NT5M, NTHL1, NTN4, NUB1, NUDC, NUDCD1, NUDT1, NUDT13, NUDT14, NUDT17, NUDT2, NUDT22, NUDT4,
NUDT7, NUF2, NUFIP1, NUFIP2, NUMBL, OAS1, OAZ1, ODAD2, ODAD3, ODF2L, OGFOD3, OGFR, OGG1, OLFML2A, OLFML2B, OMA1, OPA3, OSBP2, OSBPL9, OSCP1, OSGEPL1, OSGIN2, OSR2, OTUD7B, OTX1,
OXLD1, OXR1, OXSM, OXT, P2RX1, P2RX6, P2RY1, P3H4, P4HA1, P4HA3, P4HTM, PACRG, PACSIN3, PAG1, PAIP1, PAK1, PAK1IP1, PAK4, PAK6-AS1, PALB2, PALD1, PAM, PAM16, PANK4, PARN,
PARP11, PARP12, PARVA, PAWR, PBK, PC, PCBP2, PCCB, PCDH9, PCDHGA10, PCGF5, PCGF6, PCOLCE2, PCOTH, PCP4L1, PCSK4, PCTP, PDCD1, PDCD2L, PDCD7, PDCL3, PDE4DIP, PDE5A, PDE7B, PDE8A,
PDGFB, PDHX, PDLIM7, PDZD9, PEA15, PEG10, PELO, PEPD, PES1, PET100, PEX11A, PEX11G, PEX19, PEX26, PEX39, PFDN1, PFKFB4, PGAP3, PGAP6, PGBD1, PGBD2, PGF, PGLS, PGM1, PGPEP1,
PGRMC2, PHAF1, PHB1, PHETA1, PHF20, PHKG2, PHLDA2, PHLDB3, PHOSPHO1, PHOSPHO2, PHOSPHO2-KLHL23, PIANP, PIAS1, PICALM, PICK1, PIGB, PIGS, PIGU, PIGW, PIGZ, PIK3AP1, PIK3R2, PIMREG, PIP4K2A, PIP5K1B,
PITPNM3, PITX3, PKMYT1, PKN1, PLA2G4C, PLAAT3, PLAAT5, PLAC8, PLBD2, PLCB3, PLCG2, PLCXD1, PLD1, PLD3, PLEKHA1, PLEKHA3, PLEKHF1, PLEKHG3, PLEKHH2, PLGRKT, PLLP, PLOD1, PLS1, PLXNA2, PLXNB1,
PM20D1, PMCH, PMEL, PMPCA, PNMT, PNPO, POC1A, PODNL1, PODXL, POGLUT3, POLD3, POLDIP2, POLE3, POLE4, POLQ, POLR1G, POLR1H, POLR2H, POLR2J4, POLR3F, POLR3H, POM121L2, POMGNT2, POMP, POP1,
POP4, POP7, POPDC1, PORCN, POU2F2, POU4F1, PP12613, PPARGC1B, PPFIBP2, PPM1F, PPM1J, PPM1L, PPOX, PPP1CC, PPP1R13L, PPP1R3E, PPP1R42, PPP4R4, PPP5C, PRDM14, PRDM5, PRDX5, PRDX6, PRELID2, PRICKLE1,
PRKACB, PRKAR1B, PRKCH, PRKCSH, PRMT9, PROK2, PROSER3, PROX1, PRPF31, PRPF6, PRPSAP1, PRR13, PRRC2B, PRRG4, PRRT4, PRRX2, PRXL2A, PRXL2C, PSEN1, PSMB1, PSMC3IP, PSMC4, PSMD4, PSTK, PTAR1,
PTBP2, PTCD2, PTDSS2, PTGER1, PTGFRN, PTGR2, PTK7, PTMS, PTP4A1, PTPN13, PTPN23, PTPRG, PTTG1, PUS3, PWP1, PXYLP1, PYCR1, PYGL, QARS, QRFPR, QTGAL, R3HDM4, RAB14, RAB19, RAB20,
RAB23, RAB31, RAB39A, RAB3C, RAB4B, RAB4B-EGLN2, RABAC1, RAD54B, RAD54L, RAD9A, RAET1G, RAI14, RALGPS2, RAMP2, RAP1GAP, RAP1GAP2, RAPGEF3, RAPGEFL1, RARG, RASAL1, RASD1, RASGEF1B, RASGRF2, RASL10B, RAX,
RBM11, RBM14, RBM14-RBM4, RBM42, RBM43, RBMS2, RBP7, RBPJ, RBPMS, RBSN, RCBTB2, RCC2, RCN1, RCOR2, RDH13, RDM1, RECQL, REEP1, REEP2, RELL2, RFC2, RFC3, RFC4, RFC5, RFT1,
RGS5, RGS6, RGS9, RHEBL1, RHOBTB3, RHOD, RHOV, RHPN1, RIBC2, RIC3, RIDA, RIIAD1, RIMKLB, RIMS2, RIN1, RIN3, RINL, RINT1, RIOX2, RIPK2, RIPPLY2, RIPPLY3, RMI2, RMND5B, RNASEL,
RND1, RNF103, RNF122, RNF135, RNF145, RNF150, RNF215, RNF25, RNF26, RNF38, RNF43, RNPEP, RNU11, RNU6ATAC, ROBO3, ROCK1P1, ROR1, RP9P, RPAP1, RPL26L1, RPL27, RPL34, RPP25, RPP30, RPP40,
RPRM, RPRML, RPS20, RPS27A, RPS28, RPS2P32, RPS6KA2, RPS6KA4, RPS6KC1, RRAGD, RRM2, RRP1, RRP7A, RRP7BP, RSPH4A, RTF1, RTKN, RTKN2, RTL6, RTN1, RUBCNL, RUFY4, RUNDC1, RUNDC3A, RUNDC3B,
RUNX3, RUSC1, RUSC1-AS1, RUSC2, RUSF1, RUVBL1, RWDD3, RXFP4, RXYLT1, S1PR5, SAC3D1, SACK1F, SAMD12-AS1, SAMD13, SAMD3, SAMD8, SANBR, SAP30BP, SAPCD2, SARS2, SAT2, SCAMP5, SCAND1, SCARF2, SCARNA16,
SCD, SCD5, SCN3B, SCNN1G, SCPEP1, SCRN2, SDF2L1, SEC14L5, SEC24A, SEC61G, SECISBP2, SECTM1, SELENOH, SEMA3F, SEMA3G, SEMA4B, SEMA4F, SEMA5B, SEMA6A, SEMA7A, SEPTIN3, SEPTIN9, SERF2, SERHL2, SERINC1,
SERINC3, SERPINB8, SERPINE1, SERPINH1, SERTAD3, SESTD1, SETBP1, SETD1A, SETD6, SF3B2, SF3B5, SFN, SFPQ, SFSWAP, SFT2D3, SFXN2, SFXN5, SGCE, SGK1, SGO1, SGO2, SH2B1, SH2B2, SH3BGR, SH3GL3,
SH3RF1, SH3RF2, SH3RF3, SHARPIN, SHB, SHC4, SHCBP1, SHFL, SHISA2, SHISA3, SHISA4, SHISA8, SHROOM1, SIDT2, SIN3A, SIRAL1, SIRAL2, SIRT5, SIX5, SKA1, SKAP2, SLAMF8, SLC12A9, SLC1A3, SLC22A15,
SLC22A17, SLC22A31, SLC22A4, SLC25A10, SLC25A15, SLC25A16, SLC25A17, SLC25A27, SLC25A29, SLC25A33, SLC25A37, SLC25A39, SLC25A51, SLC26A4, SLC26A5, SLC26A6, SLC27A1, SLC27A3, SLC27A4, SLC29A2, SLC2A1, SLC2A13, SLC2A3, SLC2A4, SLC30A10,
SLC30A4, SLC30A9, SLC35A3, SLC35B1, SLC35B4, SLC35D1, SLC35D4, SLC35E4, SLC35G2, SLC35H1, SLC36A4, SLC38A7, SLC38A9, SLC39A14, SLC45A3, SLC46A1, SLC49A4, SLC4A2, SLC4A8, SLC52A2, SLC67A2, SLC6A20, SLC8A3, SLC9A8, SLC9B1,
SLCO4C1, SMAD6, SMAGP, SMARCA2, SMC1B, SMC2, SMCO4, SMG5, SMG8, SMIM11, SMIM14, SMIM20, SMIM26, SMIM43, SMIM8, SMPDL3B, SMYD5, SNAI2, SNAP25, SNAPC2, SNCA, SNCB, SNORA10, SNORA17A, SNORA21,
SNORA28, SNORA44, SNORA52, SNORA57, SNORA61, SNORA7B, SNORA84, SNORD101, SNORD12B, SNORD139, SNORD16, SNORD24, SNORD28, SNORD29, SNORD30, SNORD46, SNORD50A, SNORD58A, SNORD59A, SNORD72, SNORD80, SNORD82, SNORD89, SNPH, SNRNP48,
SNX24, SNX29, SNX32, SOBP, SOWAHA, SOX2, SP5, SPACA9, SPAG5, SPAG5-AS1, SPAG7, SPATA24, SPATA32, SPATA4, SPATA6, SPATA7, SPATC1, SPATC1L, SPATS2L, SPC24, SPC25, SPDYA, SPECC1, SPHAR, SPHK1,
SPICE1, SPIN3, SPINT1, SPINT2, SPMIP4, SPNS1, SPNS3, SPOUT1, SPR, SPRED1, SPRY4, SPRYD7, SPTSSA, SPTSSB, SRBD1, SREBF2, SRGAP1, SRP14, SRP72, SRSF11, SRSF6, SRXN1, SSH2, SSNA1, SSR1,
SSR4P1, SSTR1, ST20-AS1, ST3GAL3, ST3GAL6, ST6GALNAC1, ST6GALNAC2, ST6GALNAC3, STARD10, STARD5, STEAP1, STK11IP, STK36, STK40, STMN3, STPG2, STRIP2, STUM, STX3, STX4, STX8, STYK1, SULF2, SUMF1, SUOX,
SUPT4H1, SV2C, SVBP, SWAP70, SYCE2, SYCE3, SYDE2, SYMPK, SYNC, SYNE2, SYNPO2, SYPL1, SYPL2, SYT7, SYTL2, SYVN1, SZT2, TAF13, TAF1A, TAF6L, TAMALIN, TAS1R1, TASP1, TBC1D16, TBC1D19,
TBC1D22A, TBC1D32, TBC1D4, TBC1D9B, TBCCD1, TBCE, TBCK, TBKBP1, TBL1X, TBPL1, TBR1, TBX1, TBX20, TBX3, TCEANC, TCF24, TCF7L2, TCTN1, TCTN2, TEC, TEFM, TEKT1, TES, TEX22, TEX9,
TFEB, TFPT, TGFB1I1, TGFB2, TGFB3, TGIF2, THAP10, THBS1, THBS3, THEMIS, THG1L, THNSL1, THOC5, THUMPD2, TICAM2, TIGD1, TIGD2, TIGD3, TIGD7, TIMELESS, TIMM10, TIMM10B, TIMP1, TIPIN, TK1,
TLCD2, TLCD3A, TLCD4-RWDD3, TLE2, TLR1, TLR2, TLR3, TLR5, TLR6, TM6SF1, TM7SF2, TMBIM6, TMCO4, TMED1, TMEFF2, TMEM116, TMEM117, TMEM120A, TMEM120B, TMEM126A, TMEM126B, TMEM135, TMEM143, TMEM147, TMEM14B,
TMEM14C, TMEM161A, TMEM176A, TMEM176B, TMEM200B, TMEM205, TMEM208, TMEM216, TMEM219, TMEM220, TMEM221, TMEM229B, TMEM232, TMEM25, TMEM255B, TMEM256, TMEM256-PLSCR3, TMEM277P, TMEM38A, TMEM41A, TMEM42, TMEM44, TMEM45A, TMEM52, TMEM53,
TMEM54, TMEM59L, TMEM63C, TMEM72-AS1, TMEM74, TMEM79, TMEM86A, TMEM87A, TMEM8B, TMEM91, TMEM97, TMEM98, TMOD2, TNFRSF11A, TNNI2, TNPO1, TNPO3, TOGARAM1, TOMM20L, TOMM22, TOP6BL, TOPBP1, TOR2A, TOR4A, TP53I3,
TP53INP2, TP53TG1, TPGS1, TPST1, TRADD, TRAIP, TRANK1, TREML2, TRIM17, TRIM36, TRIM44, TRIM45, TRIM71, TRIP6, TRMT1, TRMT10A, TRMT10B, TRMT112, TRMT6, TRMT61A, TRMU, TRNP1, TRPC1, TRPC4AP, TRPS1,
TRPT1, TRPV3, TSC2, TSEN2, TSN, TSNARE1, TSPAN2, TSPAN3, TSPAN5, TSPO, TSR3, TSSC4, TSSK3, TTC12, TTC19, TTC29, TTC38, TTC8, TTK, TTLL1, TTLL3, TTLL6, TTLL9, TTPAL, TTYH2,
TUBA8, TUBB4A, TUBG2, TUBGCP4, TUBGCP5, TWNK, TXLNB, TXNDC12, TXNRD1, TYK2, TYRO3, UACA, UBA2, UBA3, UBASH3B, UBE2C, UBE2D2, UBE2D4, UBE2N, UBE2R2, UBE3A, UBE3B, UBL5, UBLCP1, UBR3,
UBTF, UBXN10, UBXN11, UBXN8, UCP1, UEVLD, UGDH, ULBP2, ULBP3, UNC13A, UNC13B, UNC5A, UNC5C, UNC93B1, UNKL, UPF1, UPF3B, UPRT, UQCC1, UQCC3, UQCR10, URB1, URB1-DT, URGCP, UROD,
USE1, USHBP1, USO1, USP1, USP11, USP13, USP18, USP2, USP4, USP40, USP43, UTP15, UTS2B, VANGL2, VAT1, VAT1L, VLDLR, VMA12, VNN2, VPS11, VPS25, VPS37D, VSIG10, VSTM2B, VTRNA1-1,
VTRNA2-1, VWA1, VWA3B, VWCE, WARS1, WARS2, WASH2P, WASL, WDR11, WDR17, WDR18, WDR19, WDR24, WDR25, WDR31, WDR35, WDR41, WDR45, WDR5B, WDR76, WDR86, WDR90, WDR93, WDSUB1, WFS1,
WIZ, WNT3, WRAP73, WSB1, WWC2, WWC2-AS2, WWOX, XKR7, XRCC2, XTBD1, YAE1, YJU2, YME1L1, YOD1, ZAR1, ZBED3, ZBED5, ZBED8, ZBTB14, ZBTB18, ZBTB39, ZBTB40, ZBTB47, ZBTB8B, ZC2HC1C,
ZC3H4, ZC3H6, ZC3HC1, ZDHHC1, ZDHHC16, ZDHHC23, ZDHHC4, ZDHHC7, ZFAT, ZFP3, ZFP37, ZFP69B, ZFPL1, ZIK1, ZKSCAN3, ZKSCAN4, ZKSCAN7, ZNF10, ZNF114, ZNF12, ZNF132, ZNF134, ZNF138, ZNF142, ZNF146,
ZNF16, ZNF165, ZNF169, ZNF17, ZNF181, ZNF182, ZNF20, ZNF211, ZNF215, ZNF217, ZNF219, ZNF22-AS1, ZNF221, ZNF222, ZNF223, ZNF225, ZNF230, ZNF234, ZNF236, ZNF254, ZNF256, ZNF260, ZNF268, ZNF271P, ZNF273,
ZNF274, ZNF284, ZNF296, ZNF304, ZNF319, ZNF321P, ZNF324B, ZNF331, ZNF337, ZNF33B, ZNF343, ZNF345, ZNF365, ZNF385A, ZNF391, ZNF396, ZNF397, ZNF398, ZNF410, ZNF420, ZNF425, ZNF426, ZNF43, ZNF431, ZNF433,
ZNF436-AS1, ZNF446, ZNF451, ZNF467, ZNF470, ZNF473CR, ZNF480, ZNF491, ZNF493, ZNF500, ZNF501, ZNF503, ZNF503-AS2, ZNF510, ZNF514, ZNF525, ZNF528, ZNF532, ZNF544, ZNF548, ZNF549, ZNF559, ZNF559-ZNF177, ZNF561, ZNF568,
ZNF571, ZNF572, ZNF576, ZNF578, ZNF579, ZNF585A, ZNF599, ZNF607, ZNF611, ZNF614, ZNF615, ZNF616, ZNF618, ZNF620, ZNF621, ZNF624, ZNF653, ZNF669, ZNF670, ZNF670-ZNF695, ZNF677, ZNF680, ZNF681, ZNF688, ZNF689,
ZNF69, ZNF697, ZNF70, ZNF702P, ZNF708, ZNF71, ZNF717, ZNF724, ZNF749, ZNF75A, ZNF763, ZNF765, ZNF77, ZNF774, ZNF775, ZNF780B, ZNF785, ZNF79, ZNF790, ZNF8, ZNF808, ZNF81, ZNF816, ZNF816-ZNF321P, ZNF823,
ZNF829, ZNF830, ZNF845, ZNF846, ZNF850, ZNF879, ZNF93, ZPBP, ZSCAN21, ZSCAN23, ZSCAN26, ZSCAN30, ZSWIM1, ZSWIM8, ZWINT, ZXDB

Gene set: H3K4me1_CD4+ CD25+ CD127- Treg Primary Cells
